# NAD DNA ADP-ribosyltransferase activity (GO:0140294)

Organism: Mus musculus
Source: miEAA, GO Annotations indirect mature

microRNAs (4):
mmu-miR-129-5p, mmu-miR-590-3p, mmu-miR-709, mmu-miR-7a-5p
